Organism: Homo sapiens
Source: Harmonizome dataset NURSA Protein Complexes
Set type: protein complex
Association: protein-protein complex associations by identification of protein in complex recovered using IP-MS
Measurement: protein complex by immuno-precipitation followed by mass spectrometry

Genes (45):
- MAD1L1 (mitotic arrest deficient 1 like 1)
- TUBB6 (tubulin beta 6 class V)
- FLNA (filamin A)
- NHS (NHS actin remodeling regulator)
- EEF1A2 (eukaryotic translation elongation factor 1 alpha 2)
- IQGAP3 (IQ motif containing GTPase activating protein 3)
- XRCC6 (X-ray repair cross complementing 6)
- TARDBP (TAR DNA binding protein)
- ABCC12 (ATP binding cassette subfamily C member 12)
- EEF1G (eukaryotic translation elongation factor 1 gamma)
- TUBB4B (tubulin beta 4B class IVb)
- DLST (dihydrolipoamide S-succinyltransferase)
- HSPA8 (heat shock protein family A (Hsp70) member 8)
- MYH2 (myosin heavy chain 2)
- RBBP7 (RB binding protein 7, chromatin remodeling factor)
- TUBA3E (tubulin alpha 3e)
- NUCLEOLIN (nucleolin multifunctional protein)
- RPL10A (ribosomal protein L10a)
- LMNA (lamin A/C)
- RPL11 (ribosomal protein L11)
- TUBA1C (tubulin alpha 1c)
- NMNAT1 (nicotinamide nucleotide adenylyltransferase 1)
- HSPA6 (heat shock protein family A (Hsp70) member 6)
- ARHGEF12 (Rho guanine nucleotide exchange factor 12)
- MYL12B (myosin light chain 12B)
- FNBP4 (formin binding protein 4)
- BRD10 (bromodomain containing 10)
- NAT10 (N-acetyltransferase 10)
- TUBB2A (tubulin beta 2A class IIa)
- HSPA2 (heat shock protein family A (Hsp70) member 2)
- WRNIP1 (WRN helicase interacting protein 1)
- TOP2A (DNA topoisomerase II alpha)
- GANAB (glucosidase II alpha subunit)
- PRPF19 (pre-mRNA processing factor 19)
- BHLHE22 (basic helix-loop-helix family member e22)
- LDHA (lactate dehydrogenase A)
- ACTG1 (actin gamma 1)
- RBM45 (RNA binding motif protein 45)
- HSPA1B (heat shock protein family A (Hsp70) member 1B)
- ACTG2 (actin gamma 2, smooth muscle)
- SF3B3 (splicing factor 3b subunit 3)
- EEF1A1 (eukaryotic translation elongation factor 1 alpha 1)
- HSPA5 (heat shock protein family A (Hsp70) member 5)
- RAB33B (RAB33B, member RAS oncogene family)
- TUBB (tubulin beta class I)

Gene set: BL2766 (PRMT2)
